Organism: Homo sapiens
Source: Orphanet rare diseases and associated genes

Associated genes (1):
- SMARCA4 (SWI/SNF related BAF chromatin remodeling complex subunit ATPase 4): disease-causing somatic mutation(s), PMID:26343384

Disease: SMARCA4-deficient sarcoma of thorax
A rare soft tissue tumor characterized by a compressive mass located in the mediastinum and/or pleura and lung, including prominent lymph node involvement, histologically poorly differentiated and frequently showing rhabdoid features. Loss of SMARCA4 is typically accompanied by SMARCA2-deficiency. Presenting symptoms include dyspnea, cough, chest pain, or dysphagia, among others. The tumors are aggressive with limited response to chemotherapies, rapid local progression, high recurrence rate after surgical resection, and short median survival times. There is a strong association with smoking.
Identifier: ORPHA:466962
Parent terms: is a Rare respiratory tumor; is a Soft tissue sarcoma
